Organism: Canis lupus familiaris
Source: Gene Ontology annotations
Aspect: biological process
Evidence codes: IBA biological aspect of ancestor; IEA electronic annotation

Genes annotated directly (1):
- ATAD1 (ATPase family AAA domain containing 1): involved in, IBA; IEA

GO term: extraction of mislocalized protein from mitochondrial outer membrane
The removal of a mislocalized protein from the mitochondrial outer membrane.
Identifier: GO:0140570
Synonyms: extraction of mislocalized protein from outer mitochondrion membrane
Parent terms: is a extraction of mislocalized protein from membrane
